# HYDROXYUREA

Organism: Homo sapiens
Source: Probes & Drugs

Targets (13):
- BLM (BLM RecQ like helicase): biochemical pActivity 4.3
- CA2 (carbonic anhydrase 2): biochemical pActivity 4.55
- CA5A (carbonic anhydrase 5A): biochemical pActivity 4.51
- CA9 (carbonic anhydrase 9): biochemical pActivity 4.64
- CYP3A4 (cytochrome P450 family 3 subfamily A member 4): biochemical pActivity 4.4
- LMNA (lamin A/C): biochemical pActivity 4.93
- NFKB1 (nuclear factor kappa B subunit 1): biochemical pActivity 5.5
- PMP22 (peripheral myelin protein 22): biochemical pActivity 4.32
- RRM1 (ribonucleotide reductase catalytic subunit M1): inhibitor
- RRM2 (ribonucleotide reductase regulatory subunit M2): inhibitor, modulator
- RRM2B (ribonucleotide reductase regulatory TP53 inducible subunit M2B): inhibitor; drug target
- UREA: biochemical pActivity 4.0
- UREB: biochemical pActivity 4.0
